POMK (protein O-mannose kinase)
Homo sapiens, KEA3, prePPI library

Content: binding partners predicted by PrePPI

Interacting proteins (270):
RAF1, PAK2, MAPK14, PRKAA1, PHKG2, MST1R, ACVR1B, TEC, GRK5, NDUFA9, STK16, BAZ1B, MAPK3, MADD, RPL27A, KSR1, CDK9, GUCY2D, MAPK6, HSP90AB1, STK4, IGF1R, ATM, CDK1, PTK6,
NEK6, EGFR, AURKA, TEK, GOLIM4, FES, CSNK2A3, PTK2, KIDINS220, EPHA4, CSNK1E, TGFBR2, APP, DGAT1, PTK7, CCNB1, PLK1, ACVR2B, CDK2, S1PR2, YIF1A, MET, EPHB3, CCNK, EPHA6,
NTRK2, STK3, GRB2, CHEK1, PRKACA, CHEK2, EIF2AK3, PRKCB, CAMKK2, ZDHHC6, LCK, LATS1, TRAF2, PRKCI, YES1, CCND1, EPHB1, EZR, DDR1, INSR, JAK1, AKT1, RPS6KA4, PDGFRB, PKN1,
EIF2AK2, MAPK12, MAP3K5, MAPK8, ZAP70, TNFSF9, TMBIM6, SQSTM1, SLC35F2, LRRK1, MAPKAPK2, RER1, MOS, PIGM, PRKCQ, STK26, ABL2, CDK6, VHL, SYK, PDPK1, DIPK1A, BRIP1, ELAVL1, PRKCZ,
FGFR2, TAOK1, TLCD4, EPHA5, TRIO, WNK1, CSNK1D, LYN, PRKD1, PTPN11, USP30, STK25, CSNK1G3, TNK2, LRP6, MYLK3, MAPK1, YWHAE, TXK, PIGB, AKT2, TRIM28, RB1, TMPPE, B4GALT1,
PAICS, STAT3, DYRK1A, LIMK1, RET, RBL1, SMAD3, HSPA4, LETMD1, TMEM39B, CTR9, MAPK8IP3, GOLGA5, JAK3, MARK2, TRIB3, TRAF6, BLK, HCK, TMEM120A, CDK5R1, MBOAT7, PRKCA, RDH11, NAT14,
SRPK2, STK11, ERBB2, FGFR3, POMGNT1, ERBB4, CSNK1A1, FITM2, BARD1, MATK, TMEM120B, EPHA2, CSNK2A2, NTRK1, ALG5, ATP5MC1, EPHB4, GNB2, CDK5, CERS6, CAMK2A, SRPK1, FER, ILK, RIPK2,
SRMS, PGAP4, MAP3K4, GSK3B, CANX, ARAF, HBD, AURKB, FLT1, PRKACB, MAPK11, MTX1, RYK, BMPR1B, NEK9, CSK, ITK, BMX, STK24, ERBB3, MAP3K3, KIT, GHITM, MAP3K1, FGFR1,
BTK, ARV1, CERS2, XYLT2, B4GALT3, HNRNPA2B1, TCTN3, RPS6KA5, MAP3K20, AXL, SRC, ALK, FGR, LRRK2, LPCAT3, YWHAG, POMT1, DDR2, ACVR1, IKBKB, CDK16, JAK2, ALG10, RIPK1, GSK3A,
RBM14, NEK4, ABL1, MYLK, SLC47A1, LRP5, MOCS3, KDSR, KDM6B, GRK2, PLS3, MAP3K7, ACVR2A, YWHAB, RPS6KB1, CCND3, SLC19A2, EPHA7, BRAF, CDK4, STAT1, LTK, MAPK8IP1, EPHB2, RETREG3,
MAP3K9, ROS1, PTK2B, FYN, CSNK2A1, PAK1, REEP4, IRAK1, PRKCD, PKDCC, GUCY2F, EPHA3, BMPR2, MAP3K11, MAPKAPK5, TYW1B, TGFBR1, CYB5D2, MAP3K10, EP300
